microRNA set: beta-aspartyl-peptidase activity (GO:0008798)
Species: Homo sapiens
Database: miEAA, GO Annotations indirect mature

microRNAs (22):
hsa-miR-107 hsa-miR-124-3p hsa-miR-1267 hsa-miR-15a-5p hsa-miR-16-5p hsa-miR-17-5p hsa-miR-192-5p hsa-miR-19b-3p hsa-miR-21-5p hsa-miR-215-5p hsa-miR-26b-5p hsa-miR-298 hsa-miR-29a-3p hsa-miR-29b-3p hsa-miR-29c-3p hsa-miR-328-3p hsa-miR-339-5p hsa-miR-421 hsa-miR-505-3p hsa-miR-653-5p hsa-miR-7159-5p hsa-miR-9-5p
